Mesenchymal cell, Head and neck, Head and neck squamous cell carcinoma
Homo sapiens, CellMarker 2.0

Cell Ontology: CL:0008019
Papers: A chemical genetic screen identifies Aurora kinases as a therapeutic target in EGFR T790M negative, gefitinib-resistant head and neck squamous cell carcinoma (HNSCC). EBioMedicine 2021 (PMID 33529999)
Tissue: Head and neck
Condition: Head and neck squamous cell carcinoma

Marker genes (3):
- AXL (AXL receptor tyrosine kinase): experiment (PMID 33529999)
- N-cadherin: experiment (PMID 33529999)
- SNAI2 (snail family transcriptional repressor 2): experiment (PMID 33529999)
